DAZAP1 (Homo sapiens): relations recorded in curated interaction databases

DAZAP1 interacts with AASDHPPT (BioGRID) [PMID 26344197]; AATF (BioGRID) [PMID 31363146]; ADK (BioGRID) [PMID 26344197]; AKR1A1 (BioGRID) [PMID 26344197]; AR (BioGRID) [PMID 35785414]; ARF4 (BioGRID) [PMID 26344197]; ARF5 (BioGRID) [PMID 26344197]; ARIH2 (BioGRID) [PMID 31253590]; ASS1 (BioGRID) [PMID 26344197]; ATOX1 (BioGRID) [PMID 26344197]; ATP6V1C1 (BioGRID) [PMID 35831314]; BAG1 (BioGRID) [PMID 34428256]; BIRC3 (BioGRID) [PMID 30948266]; BMI1 (BioGRID) [PMID 24457600]; BMP2K (IntAct) [PMID 35452674]; BRCA1 (BioGRID) [PMID 18391021]; BRD4 (BioGRID) [PMID 35987950]; CAND1 (IntAct/BioGRID) [PMID 21145461]; CAPG (BioGRID) [PMID 26344197]; CARHSP1 (BioGRID) [PMID 26344197]; CELF1 (BioGRID) [PMID 29395067]; CFL1 (BioGRID) [PMID 26344197]; CFTR (IntAct/BioGRID) [PMID 26618866, 29924966]; CIT (BioGRID) [PMID 31586073]; COPS5 (IntAct/BioGRID) [PMID 21145461].
DAZAP1 interacts with CPSF7 (HPRD) [PMID 16055720]; CRIP1 (BioGRID) [PMID 26344197]; CUL1 (IntAct/BioGRID) [PMID 21145461]; CUL2 (IntAct/BioGRID) [PMID 21145461]; CUL3 (IntAct/BioGRID) [PMID 21145461]; CUL4B (IntAct/BioGRID) [PMID 21145461, 28225217]; CUL5 (IntAct/BioGRID) [PMID 21145461]; CUL7 (BioGRID) [PMID 24711643]; DAZ1 (IntAct/BioGRID/HPRD) [PMID 10857750]; DAZL (IntAct/BioGRID/HPRD) [PMID 10857750, 29395067]; DUT (BioGRID) [PMID 26344197]; DYNLL1 (BioGRID) [PMID 26344197]; EFTUD2 (BioGRID) [PMID 28515276]; ELAVL1 (BioGRID) [PMID 19322201, 29395067]; EWSR1 (BioGRID/HPRD) [PMID 16055720, 24999758]; EZH2 (BioGRID) [PMID 24457600, 27634302]; FAHD1 (BioGRID) [PMID 26344197]; FGD1 (IntAct/BioGRID) [PMID 32203420]; FH (BioGRID) [PMID 26344197]; FN1 (BioGRID) [PMID 19738201]; FOXA1 (BioGRID) [PMID 27926873, 30572598]; FUBP3 (BioGRID) [PMID 26344197, 29395067]; G3BP1 (BioGRID) [PMID 26777405]; GABARAP (IntAct) [PMID 20562859]; GABARAPL1 (IntAct) [PMID 20562859].
DAZAP1 interacts with GABARAPL2 (IntAct) [PMID 20562859]; GLOD4 (BioGRID) [PMID 26344197]; GPR171 (IntAct/BioGRID) [PMID 30021884]; HDLBP (BioGRID) [PMID 36244648]; HNRNPA1 (BioGRID) [PMID 34079125]; HNRNPH1 (BioGRID) [PMID 26760575]; HNRNPL (BioGRID) [PMID 28611215]; IDH1 (BioGRID) [PMID 26344197]; ITCH (BioGRID/HPRD) [PMID 16055720]; ITGA4 (BioGRID) [PMID 22623428]; JUN (IntAct) [PMID 25609649]; KIF14 (BioGRID) [PMID 31586073]; LRRC73 (BioGRID) [PMID 33961781]; MAP1LC3A (IntAct) [PMID 20562859]; MAP1LC3B (IntAct) [PMID 20562859]; MDH2 (BioGRID) [PMID 26344197]; MPI (BioGRID) [PMID 26344197]; MTAP (BioGRID) [PMID 26344197]; MYC (BioGRID) [PMID 35013218, 36424410]; MYCN (BioGRID) [PMID 35013218]; NANS (BioGRID) [PMID 26344197]; NEDD8 (IntAct/BioGRID) [PMID 21145461, 26344197]; NQO1 (BioGRID) [PMID 26344197]; NUP35 (BioGRID) [PMID 32344865]; NUPR1 (BioGRID) [PMID 32780723].
DAZAP1 interacts with OBSL1 (BioGRID) [PMID 24711643]; OGT (BioGRID) [PMID 32994395]; PABPC1 (HPRD) [PMID 16055720]; PAICS (BioGRID) [PMID 26344197]; PCBP1 (BioGRID) [PMID 26344197]; PCBP2 (BioGRID) [PMID 26344197]; PDHA1 (IntAct/BioGRID) [PMID 29128334]; PFN1 (BioGRID) [PMID 26344197]; PHB1 (BioGRID) [PMID 27025967]; PIH1D1 (BioGRID) [PMID 28515276]; PIN1 (BioGRID) [PMID 26344197]; PIR (BioGRID) [PMID 26344197]; PKM (BioGRID) [PMID 26344197]; PLEKHA4 (BioGRID) [PMID 31091453]; PPP2R2B (IntAct) [PMID 19156129]; PRDX1 (BioGRID) [PMID 26344197]; PRDX2 (BioGRID) [PMID 26344197]; PRKN (BioGRID) [PMID 35256949, 35509820, 35987950]; PRMT2 (IntAct) [PMID 35914814]; PSAT1 (BioGRID) [PMID 26344197]; PTBP3 (IntAct) [PMID 22575643]; RAC1 (BioGRID) [PMID 26344197]; RACK1 (BioGRID) [PMID 26344197]; RAD52 (IntAct/BioGRID) [PMID 19338310]; RAF1 (BioGRID) [PMID 36244648].
DAZAP1 interacts with RBM12 (BioGRID) [PMID 26344197]; RBM39 (BioGRID) [PMID 28302793]; RBM47 (BioGRID) [PMID 29395067]; RBMS1 (BioGRID) [PMID 29395067]; RNF2 (BioGRID) [PMID 24457600]; ROS1 (IntAct/BioGRID) [PMID 35384245]; RPA1 (BioGRID) [PMID 24332808]; RPA2 (BioGRID) [PMID 24332808]; RPA3 (BioGRID) [PMID 24332808]; RSU1 (BioGRID) [PMID 26344197]; SERPINH1 (BioGRID) [PMID 26344197]; SF1 (IntAct/HPRD) [PMID 16055720, 26420826]; SH3BGRL (BioGRID) [PMID 26344197]; SMARCE1 (HPRD) [PMID 16055720]; SNRNP40 (BioGRID) [PMID 37689310]; SNRPA (IntAct/BioGRID) [PMID 32296183]; SNX12 (BioGRID) [PMID 26344197]; SNX3 (BioGRID) [PMID 26344197]; SOD1 (BioGRID) [PMID 26344197]; SPART (HPRD) [PMID 16055720]; SUZ12 (BioGRID) [PMID 24457600, 27634302]; TAGLN (IntAct) [PMID 32774160]; TAGLN2 (BioGRID) [PMID 26344197]; TALDO1 (BioGRID) [PMID 26344197]; TIA1 (BioGRID) [PMID 26344197].
DAZAP1 interacts with TIAL1 (BioGRID) [PMID 26344197]; TKT (BioGRID) [PMID 26344197]; TP53BP1 (IntAct/BioGRID) [PMID 29656893]; TRIAP1 (BioGRID) [PMID 26344197]; TRIM25 (BioGRID) [PMID 29117863]; TRIM28 (BioGRID) [PMID 29955894]; TRIM67 (BioGRID) [PMID 36215168]; UBAP2 (HPRD) [PMID 16055720]; UBAP2L (HPRD) [PMID 16055720]; UBE2L3 (BioGRID) [PMID 26344197]; VCAM1 (IntAct/BioGRID) [PMID 19738201, 22623428]; WWOX (BioGRID) [PMID 24550385, 30619736]; WWP2 (BioGRID) [PMID 25071155]; ZRANB1 (BioGRID) [PMID 35944360].